Organism: Saccharomyces cerevisiae S288C
Source: Gene Ontology annotations
Aspect: cellular component
Further genes annotated only to more specific terms: 546
Evidence codes: IBA biological aspect of ancestor; IDA direct assay; IEA electronic annotation

Genes annotated directly (8):
- COX11 (Cox11p): located in, IDA PMID:2167832
- COX14 (Cox14p): located in, IDA PMID:7797555
- CRC1 (carnitine:acyl carnitine antiporter): is active in, IBA
- FOL1 (trifunctional dihydropteroate synthetase/dihydrohydroxymethylpterin pyrophosphokinase/dihydroneopterin aldolase FOL1): is active in, IBA | located in, IDA PMID:15169867
- OMS1 (putative RNA methyltransferase): located in, IDA PMID:15355998
- ORT1 (Ort1p): located in, IDA PMID:8798783
- PET127 (Pet127p): is active in, IBA | located in, IDA PMID:9111353
- SUE1 (Sue1p): located in, IDA PMID:15123691; IEA

Genes annotated directly: located in, IEA (4):
- COX4 (cytochrome c oxidase subunit IV)
- TIM18 (Tim18p)
- SDH4 (succinate dehydrogenase membrane anchor subunit SDH4)
- SHH4 (protein SHH4)

GO term: mitochondrial envelope
The double lipid bilayer enclosing the mitochondrion and separating its contents from the cell cytoplasm; includes the intermembrane space.
Identifier: GO:0005740
Parent terms: is a organelle envelope; part of mitochondrion
Child terms with annotated genes: mitochondrial permeability transition pore complex (3); mitochondrial intermembrane space (93); mitochondrial membrane (512)
